microRNA set: BIRC6
Species: Homo sapiens
Database: miEAA, NPInter mature

microRNAs (18):
hsa-miR-18a-3p, hsa-miR-370-3p, hsa-miR-16-1-3p, hsa-miR-506-3p, hsa-miR-103a-2-5p, hsa-miR-760, hsa-miR-409-5p, hsa-miR-493-5p, hsa-miR-330-3p, hsa-miR-543, hsa-miR-15b-5p, hsa-miR-424-5p, hsa-miR-1224-3p, hsa-miR-18b-5p, hsa-miR-195-3p, hsa-miR-4735-5p, hsa-miR-497-3p, hsa-miR-615-3p
